Relations of Homo sapiens GPR135 in curated interaction databases, through Pathway Commons

GPR135 interacts with FBXW8 (BioGRID) [PMID 31343991]; MAGED1 (IntAct/BioGRID/HPRD) [PMID 16169070]; SBF1 (BioGRID) [PMID 9537414]; SMC2 (IntAct/BioGRID) [PMID 30021884]; TPD52L1 (IntAct/BioGRID/HPRD) [PMID 16169070]; VIRMA (BioGRID) [PMID 29507755]; ZDHHC17 (IntAct/BioGRID) [PMID 24705354].